renal cell carcinoma
Homo sapiens, Enrichr library OMIM Expanded

Set type: genes associated with a disease
Resource: http://www.omim.org/downloads

Genes (85):
- ADCY1 (adenylate cyclase 1)
- ADCY2 (adenylate cyclase 2)
- ADCY5 (adenylate cyclase 5)
- ADORA2A (adenosine A2a receptor)
- ADRB2 (adrenoceptor beta 2)
- AHR (aryl hydrocarbon receptor)
- AIP (AHR interacting HSP90 co-chaperone)
- AKAP13 (A-kinase anchoring protein 13)
- APC (APC regulator of Wnt signaling pathway)
- ARHGEF4 (Rho guanine nucleotide exchange factor 4)
- ARNT (aryl hydrocarbon receptor nuclear translocator)
- AXIN2 (axin 2)
- BUB1 (BUB1 mitotic checkpoint serine/threonine kinase)
- CAV1 (caveolin 1)
- CAV3 (caveolin 3)
- CCND1 (cyclin D1)
- CDK1 (cyclin dependent kinase 1)
- CDX2 (caudal type homeobox 2)
- CEBPA (CCAAT enhancer binding protein alpha)
- CGA (glycoprotein hormones, alpha polypeptide)
- CREB1 (cAMP responsive element binding protein 1)
- CREBBP (CREB binding lysine acetyltransferase)
- CRHR1 (corticotropin releasing hormone receptor 1)
- CSNK2A1 (casein kinase 2 alpha 1)
- CSNK2A2 (casein kinase 2 alpha 2)
- CTBP1 (C-terminal binding protein 1)
- CTNNB1 (catenin beta 1)
- CXCR2 (C-X-C motif chemokine receptor 2)
- DRD1 (dopamine receptor D1)
- DRD2 (dopamine receptor D2)
- EGFR (epidermal growth factor receptor)
- EP300 (EP300 lysine acetyltransferase)
- FOS (Fos proto-oncogene, AP-1 transcription factor subunit)
- FUS (FUS DNA/RNA binding protein)
- GIPC1 (GIPC PDZ domain containing family member 1)
- GNAI2 (G protein subunit alpha i2)
- GNAQ (G protein subunit alpha q)
- GNAS (GNAS complex locus)
- GTF2B (general transcription factor IIB)
- HDAC2 (histone deacetylase 2)
- HMGA2 (high mobility group AT-hook 2)
- HNF1A (HNF1 homeobox A)
- HNF1B (HNF1 homeobox B)
- HNF4A (hepatocyte nuclear factor 4 alpha)
- HSP90AA1 (heat shock protein 90 alpha family class A member 1)
- IGF1R (insulin like growth factor 1 receptor)
- IQGAP1 (IQ motif containing GTPase activating protein 1)
- JAK1 (Janus kinase 1)
- JAK2 (Janus kinase 2)
- KPNA2 (karyopherin subunit alpha 2)
- LHB (luteinizing hormone subunit beta)
- LHCGR (luteinizing hormone/choriogonadotropin receptor)
- MEN1 (menin 1)
- MET (MET proto-oncogene, receptor tyrosine kinase)
- NCOR2 (nuclear receptor corepressor 2)
- NFKB1 (nuclear factor kappa B subunit 1)
- NHERF1 (NHERF family PDZ scaffold protein 1)
- NR2F1 (nuclear receptor subfamily 2 group F member 1)
- OGG1 (8-oxoguanine DNA glycosylase)
- OPRD1 (opioid receptor delta 1)
- PIK3R1 (phosphoinositide-3-kinase regulatory subunit 1)
- PLAG1 (PLAG1 zinc finger)
- POU2F1 (POU class 2 homeobox 1)
- PPARA (peroxisome proliferator activated receptor alpha)
- PPP2CA (protein phosphatase 2 catalytic subunit alpha)
- PRCC (proline rich mitotic checkpoint control factor)
- PRKACA (protein kinase cAMP-activated catalytic subunit alpha)
- PTGIR (prostaglandin I2 receptor)
- PTK2 (protein tyrosine kinase 2)
- PTPN13 (protein tyrosine phosphatase non-receptor type 13)
- PTPRK (protein tyrosine phosphatase receptor type K)
- PTPRU (protein tyrosine phosphatase receptor type U)
- RCCP3
- RELA (RELA proto-oncogene, NF-kB subunit)
- RGS18 (regulator of G protein signaling 18)
- RNF139 (ring finger protein 139)
- SMAD1 (SMAD family member 1)
- STAT3 (signal transducer and activator of transcription 3)
- TFAP2A (transcription factor AP-2 alpha)
- TFE3 (transcription factor binding to IGHM enhancer 3)
- THRA (thyroid hormone receptor alpha)
- TSHB (thyroid stimulating hormone subunit beta)
- TSHR (thyroid stimulating hormone receptor)
- VHL (von Hippel-Lindau tumor suppressor)
- VIPR1 (vasoactive intestinal peptide receptor 1)
